MYNN (myoneurin)
Homo sapiens, ChEA3 tissue library, all tissues

Content: genes co-expressed with the factor in samples of this tissue

Co-expressed genes (300):
NXPH1, LRRTM4, SUGT1, AC019070.1, MTND1P32, RP11-296O14.2, NFIB, WNK3, AC007326.9, EIF4E, RPL23AP36, CTTNBP2, CCT4P2, KLHL28, TMPRSS11GP, ST6GAL2, PPAT, BBS7, PDS5B, PTBP2, BAG4, ZNF529, KRT8P43, SRP9, IKZF5,
CSNK1A1, SAR1A, CEP15, RP11-708L7.7, RO60, TMEM33, BCL11A, SRSF3, MORF4L1, C6orf62, ZNF426, LIN7C, CXADR, GNAI3, MAPK1IP1L, SKP1, RAB18, TACR1, USP3, VTA1, LSM12, DCUN1D1, PAFAH1B2, ZSCAN26, PSMC6,
ZNF876P, THAP9, ING3, SEC22C, CBX5, UBE2G1, SMNDC1, RP11-678L1.1, CHORDC1, ZNF195, COX15, UBR1, CSNK1A1P1, DCP2, CCNC, PEX3, ZNF326, CACUL1, SRSF6, RSPRY1, CBR4, RP11-335E14.1, RP11-613C6.4, UBA6, UBE2V2,
SKA2, GAN, ZNF559, LYRM7, DCUN1D4, RBPJ, JMJD1C, NREP, CALM2, SAR1B, SKIL, GALR1, RP11-152C15.1, BROX, DNAJA2, KIAA1586, PSMA2, MRPL42, FAM117B, THOC1, SRP19, TBPL1, RUNX1T1, SET, BTNL2,
ZNF644, ATG12, MRPL50, RP11-460E7.8, ATXN7L3B, ENAH, ERGIC2, ZNF207, TMTC3, DNAJC3, CLP1, ZNF776, SUMO1, LRRC1, MMUT, SPRY3, FANCL, MIER1, HNRNPDL, EIF2S3, TLK1, RPE, SOX4, DCAF13, BZW1,
GGNBP1, RP11-305O4.2, TOR1AIP2, CCDC121, ZNF543, LSM5, ORMDL1, GPBP1, RNF138, PSMA3, MARCHF6, DPH6, TAF9B, TAF1A, FUNDC1, EIF2S1, SRFBP1, NUDT3, NAE1, ZCCHC10, LCORL, AC107982.4, BCL11B, UBE2D3, THUMPD1,
DDX10, TMEM74, LNPK, ANKRD10, ZNF121, ZNF181, DDX5, PPP6R3, ANP32E, SPCS2, SPRYD7, ARFIP1, MPHOSPH9, PPP1CB, THAP5, RAB33B, ZNF239, DPYSL2, MYT1L, EPHA5, INVS, SSBP2, TRA2A, INTS7, OPN1SW,
STMP1, MOB4, RCHY1, VPS29, GCSHP3, LDHAL6CP, ZNF260, SNRPE, NT5CP1, NAA15, TP53RK, FNIP1, ZNG1E, AEBP2, ACTR10, PCMT1, SERTAD4BP, ZNF599, PSMD11, ZNF184, ZFP1, SUCLA2, ZNF84, RP11-115C21.4, ZNF286A,
NFIA, PDCD10, ZNF587B, HNRNPH1, RP11-453N18.1, ZNF721, TXNL1, TMX1, MRPL39, BCLAF1, RBM41, TBCCD1, ZNF714, DCLRE1C, RMI1, RARS2, RP11-17M15.2, CCDC82, ZBED8, TSPYL1, THAP6, MYEF2, PHACTR3, EIF4EP2, NOL11,
CHP1, ARID2, COPS3, COPS8, OGFOD1, NIPSNAP3A, LYSMD1, PHAX, BRCC3, MBIP, PFN2, TMEM267, RP11-157L3.11, CCDC66, DERL2, TMEM69, SNW1, RNGTT, LYSMD3, GSTA4, ZNF542P, RP11-539G18.1, TAS2R13, DEPDC1B, BCL10,
NEDD1, RP11-15H20.8, CRIPTO3, TBL1XR1, COA1, TULP4, RP11-475I24.1, MFSD8, GMNC, ZNF613, SUB1, MTND2P2, HNRNPH2, ZNF678, SEPTIN7, FLVCR1, STARD3NL, LCLAT1, RBM7, BRAFP1, TMEM209, FBXO3, AP1AR, PRIM1, UBE2Q2P16,
ACSM6, RP11-611O2.3, MRPS10, TSC1, NSL1, TAF9, SBNO1, HSPA13, PCNP, ETNK1, ZNF518B, SLC30A7, VBP1, RP11-33B1.1, RP11-113D6.10, ESF1, HLTF, RAMAC, GGPS1, THYN1, PRDX3, OCLN, PPIL4, PAN3, LINS1
